Transcription factor: ZNF808 (zinc finger protein 808)
Species: Homo sapiens
Database: ChEA3 tissue library, endocrine glands
Content: genes co-expressed with the factor in samples of this tissue

Co-expressed genes (300):
SMG1P1, NOTCH2NLA, ZNF460, TULP4, SMG1P5, SMG1P3, PEAK1, NBPF9, ALMS1, RELL1, HIVEP2, SMG1, INO80D, RPAP2, FAM241A, ZNF442, RSU1P3, ARHGAP5, MDN1, KMT2C, NBPF26, SPAG9, FAM228B, AP000769.1, RPL17P17,
KMT2A, KIAA1328, FHIP1A, ZNF562, B4GALNT2, RP11-665C16.1, ERVW-1, HERC1, AKR1B15, ZNF417, TMPPE, CFAP69, KLHL11, ULK4, AC008072.1, FBXL13, AKAP9, ZNF644, ZNF407, ZNF91, UHRF2, LCLAT1, GREB1L, REV3L, RIC1,
UBN2, KRT18P57, SMAD2, NBPF19, RASEF, REL, TVP23CP1, PHB1P12, RP11-124L9.2, FSIP2, PRTG, NOTCH2, BIRC6, TYRO3P, DDHD1, AC002400.1, USP37, OMG, GOLGA4, ANKRD20A19P, APOL4, TRRAP, CDK14, SP4, ADAM32,
MIPOL1, STON2, NOPCHAP1, ZNF471, ZNF782, RP11-536C10.3, BLOC1S6, PLCG2, NBPF10, SMCHD1, KANSL1, TMEM14EP, ANKRD36C, ATXN1, ZNF736, ZNF805, BAZ2B, RBM15, RP11-631M6.3, RALGAPA1, ARIH1, FRK, SCAF8, GPATCH2L, RP11-274B21.1,
RP11-9J18.1, RP5-1021I20.4, DIP2C-AS1, ASB9P1, RP11-160A9.3, LYST, AGO2, FNDC3B, CARINH, ZFHX3, BDP1, ZNF17, HLA-L, ZNF264, PLLP, NPAT, AC092881.1, UBE3A, NBPF14, EIF2AK3, PRELID1P3, ADAM20, AF131215.1, ZNF721, TFPI,
RNF169, RP11-308D16.2, STK33, RP11-950K24.2, RP11-164H5.1, DENND4C, SETX, MAP3K4, DMXL1, DGKI, RP11-1070B7.3, RP11-508N12.3, CRYBG3, TMEM161B, TET1, TPH2, CCDC125, MYORG, DPYD, PGM5P2, RP11-106E7.1, CYP3A5, RP11-812I20.2, DNAH6, RP11-1023L17.1,
TASOR2, TMEM45A, DYNC1H1, VPS13D, TEX9, HTR1DP1, POTEC, TOGARAM1, MFAP3, FRYL, NIPBL, ASTN2, RP11-458D21.5, SLC68A2P, ZC3H11D, KPNA5, HECTD1, BRWD1, SFT2D2, RP11-646I6.3, IQUB, RP1-131F15.2, AHR, PWWP2A, RP11-346C16.1,
NCOR1, CDK13, RP11-383F6.1, POLR2J2, ZNF772, ZNF586, CUBN, ADAMTSL3, EPPIN, CAPS2, INSYN2A, BRWD3, CTDSPL2, XRCC2, FDPSP7, CHD1, CDC42EP3P1, ZNF649, AGO3, POLHP1, NEGR1, RBPMSLP, SMURF1, MYO9A, AC002429.5,
RP11-320P11.1, ANKRD36, FER, C3orf52, MAPK6P3, FNTA, KIF27, ANKHD1, KYNU, TPMTP2, SPEN, MON2, SEPTIN7P6, SYNE2, POLK, AC073410.1, SNX18P1Y, PPP1R12A, LRRC37A2, ZFAT, FCF1P5, TAOK1, RLIM, RGPD8, RP11-16E23.4,
CAP2P1, CEP152, HECTD4, TIGD1, FAT4, ARRDC3, PDHA1P1, EPHA5, ATOSA, CTD-2339M3.1, BRAF, SNX18P3, NRBF2P5, PPP3CC, OGT, TMF1, INTU, CHD8, USP9X, ACOT11, AL136097.1, ELF2, UHRF2P1, DHX8, CTD-2017C7.3,
PCM1, ZNF44, DOCK11, NEDD4, RP11-20P5.2, RPL7P49, MAGEA6, LDHAL6FP, ADAM21, ARID1B, NFAT5, CEP192, ZBTB11, KPNA6, RP11-98J23.2, HMGN2P28, FBXO15, SHPRH, ZNF28, MRPS6P2, RALGAPA1P1, ZNF652P1, ZNF462, AKAP13, ANKRD36B,
RP11-648L3.1, SLC2A3P2, RIMBP3, ZNF354B, BNIP3P42, CHMP4BP1, POLR3DP1, ZNF136, NR3C1, CDKL2, PAXBP1, CTD-2540L5.9, TAS2R30, CCNJP2, SNTB2, FBXO32, HBP1, RP11-73M18.11, SLC39A14, REST, RP11-63K6.1, CYP51A1P3, CHD2, SP3, RAPGEF2
